Nelson syndrome
Homo sapiens, Enrichr library Rare Diseases AutoRIF ARCHS4 Predictions

Set type: genes associated with a disease
Resource: https://amp.pharm.mssm.edu/geneshot/

Genes (200):
PFKFB3, CD40, FMNL3, TAP1, KHNYN, SLC43A2, CLASRP, ELL, PARP12, SLAMF7, IRAK2, B4GALT5, SPHK1, PCNX1, IGF2R, RALGDS, LYN, MLLT6, IL10RA, ARHGEF2, MGAT1, MSC, CEBPB, PPP1R12C, MINK1,
PPP6R1, PIK3R5, IFNGR2, ICAM1, REXO1, ADORA2A, TMEM127, AMPD3, ZFYVE26, PHRF1, DHX58, NOD2, HTT, RAB35, UNC93B1, WDTC1, ZNF710, TCIRG1, SLC2A6, HCK, ELF4, ADGRE2, ITGAX, PLAUR, SEPTIN9,
LILRB4, STX11, GBP2, CD68, SOCS1, DENND5A, LILRB2, GAA, TRIP10, GRINA, ACSL1, MMP19, KLF13, CMPK2, LACTB, ABCC1, PBX2, CHST15, NINJ1, ABCD1, CCR5, CHMP4B, PARP10, IFIT3, ATXN7L3,
TBC1D2B, ABTB2, PILRA, GPR132, TMEM63B, GRAMD1A, SOD2, TOM1, ZSWIM8, TRAF1, HIVEP2, ARHGEF10L, HUWE1, CYTH1, OSCAR, SIGLEC1, OGFR, NPL, TICAM1, SBF1, LILRB3, MAN2B1, PPP1R9B, PLEKHO2, BCL3,
PPP3R1, CAMTA2, PRKCD, STK40, ARHGAP31, GPR84, NFKB1, ANAPC2, SQOR, FBRS, USP12, TNFRSF1B, LITAF, ATXN2L, ADAR, ACOD1, TLR2, FCGRT, TYMP, MYO9B, DOT1L, CD274, STAT5A, EPB41L3, DNM2,
TRIM25, RELB, NFKB2, SLC15A3, CCRL2, SOCS3, MOB3C, EHBP1L1, OASL, OAS2, MAPKAPK2, SUPT6H, TAOK2, NCF2, NIPAL4, GRN, CTSZ, SRC, SRRM2, FMNL1, XAB2, TEP1, ARHGEF11, KDM5C, TPCN1,
PLEKHM2, ARAP1, SBNO2, VASP, SIRPA, ISY1-RAB43, EHD1, CHST11, LILRB1, FOSL2, UPF1, UBR4, RPTOR, ZDHHC5, SIGLEC9, IL27, PTPN1, IL1RN, RAPGEF1, TNF, GAK, ZC3H12A, DENND4B, TNFAIP2, AQP9,
EMILIN2, PIM3, ZNF592, HELZ2, PLEKHO1, TRAPPC10, ZNRF2, N4BP1, RIPK1, AP5B1, RNF19B, USF2, PIK3AP1, PSAP, MX2, FOXO4, SRCAP, NOP9, TNIP1, NFKBIE, ADPRH, CMTR1, TLN1, OGFRL1, CD163
